GO term: UFD1-NPL4 complex
Species: Macaca mulatta
Database: Gene Ontology annotations
Description: A dimeric protein complex that contains the co-factors for the ATPase VCP/p97 (Cdc48p in budding yeast). In mammals, this complex consists of UFD1L (UFD1) and NPLOC4 (NPL4). In budding yeast, the complex is a dimer of Ufd1p and Npl4p.
Identifier: GO:0036501
Synonyms: Npl4p-Ufd1p complex; Ufd1-Npl4 binary complex; Ufd1-Npl4 cofactor complex; Ufd1/Npl4 complex; UFD1L-NPLOC4 complex
Parent terms: is a protein-containing complex; part of cytoplasm
Aspect: cellular component
Evidence codes: IEA electronic annotation

Genes annotated directly (2):
- NPLOC4 (NPL4 homolog, ubiquitin recognition factor): part of, IEA
- UFD1 (ubiquitin recognition factor in ER associated degradation 1): part of, IEA
